Gene set: lin-45
Species: Caenorhabditis elegans
Database: WormEnrichr library PPI Hubs BioGRID 2018
Set type: interaction partners of the named gene

Genes (10):
- rpl-13A (Large ribosomal subunit protein uL13)
- pal-1 (Homeobox protein pal-1)
- tomm-20 (Mitochondrial import receptor subunit TOM20 homolog)
- ahcy-1 (Adenosylhomocysteinase)
- R02F2.1 (Cyclin-like domain-containing protein)
- sms-1 (Phosphatidylcholine:ceramide cholinephosphotransferase 1)
- lin-42 (PAS domain-containing protein;Period protein homolog lin-42)
- egg-6 (Leucine-rich repeat-containing protein egg-6)
- mek-2 (Dual specificity mitogen-activated protein kinase kinase mek-2)
- cks-1 (Cyclin-dependent kinases regulatory subunit)
